Gene set: lsp1
Species: Homo sapiens
Database: Harmonizome dataset GeneRIF Biological Term Annotations
Description: lymphocyte-specific protein 1. This gene encodes an intracellular F-actin binding protein. The protein is expressed in lymphocytes, neutrophils, macrophages, and endothelium and may regulate neutrophil motility, adhesion to fibrinogen matrix proteins, and transendothelial migration. Alternative splicing results in multiple transcript variants encoding different isoforms. [provided by RefSeq, Jul 2008] (NCBI Entrez Gene Database, 4046)
Set type: biological term
Association: gene-biological term associations from literature-supported statements describing functions of genes
Measurement: association by literature curation

Genes (9):
- MAPKAPK2 (MAPK activated protein kinase 2)
- SPI1 (Spi-1 proto-oncogene)
- LSP1 (lymphocyte specific protein 1)
- ROBO1 (roundabout guidance receptor 1)
- RAF1 (Raf-1 proto-oncogene, serine/threonine kinase)
- KSR1 (kinase suppressor of ras 1)
- SLIT2 (slit guidance ligand 2)
- WAS (WASP actin nucleation promoting factor)
- CNKSR1 (connector enhancer of kinase suppressor of Ras 1)
